Gene list: MP:0001664 abnormal digestion
Species: Mus musculus
Database: Enrichr library MGI Mammalian Phenotype 2017
Set type: genes associated with a phenotype

Genes (11):
- Dgat1 (diacylglycerol O-acyltransferase 1)
- Enam (enamelin)
- Ercc5 (excision repair cross-complementing rodent repair deficiency, complementation group 5)
- Ffar3 (free fatty acid receptor 3)
- Fzd4 (frizzled class receptor 4)
- Gfra1 (glial cell line derived neurotrophic factor family receptor alpha 1)
- Mgat2 (mannoside acetylglucosaminyltransferase 2)
- Nos1 (nitric oxide synthase 1, neuronal)
- Nos2 (nitric oxide synthase 2, inducible)
- Ptprc (protein tyrosine phosphatase receptor type C)
- Trpm7 (transient receptor potential cation channel, subfamily M, member 7)
